GO term: GTPase activating protein binding
Species: Gallus gallus
Database: Gene Ontology annotations
Description: Binding to a GTPase activating protein.
Identifier: GO:0032794
Synonyms: GAP binding
Parent terms: is a protein binding
Aspect: molecular function
Evidence codes: IBA biological aspect of ancestor; IEA electronic annotation

Genes annotated directly (2):
- NKIRAS1 (NFKB inhibitor interacting Ras like 1): enables, IBA; IEA
- NKIRAS2 (NFKB inhibitor interacting Ras like 2): enables, IBA; IEA

Genes annotated directly: enables, IEA (4):
- CDH1 (cadherin 1)
- FMNL1 (formin like 1)
- GAPVD1 (GTPase activating protein and VPS9 domains 1)
- PLCD1 (phospholipase C delta 1)
